# cilium movement involved in cell motility (GO:0060294)

Organism: Homo sapiens
Source: miEAA, GO Annotations indirect mature

microRNAs (2):
hsa-miR-335-5p hsa-miR-375-3p
